Kinase: CHEK2 (checkpoint kinase 2)
Species: Homo sapiens
Database: KEA3, ARCHS4.coexp library
Content: genes co-expressed with the kinase across public RNA-seq samples

Co-expressed genes (300):
AASS ABHD12B ACBD7 ADGRD2 ADSL AFG2A AFMID ALDH7A1 AMD1P4 ANAPC15 AP4S1 ARHGEF39 AS3MT ATAD5 ATP1A4 AUNIP AURKB BCAS4 BIRC5 BLM BRCA1 BUB1 BUB1B CA14 CA5A
CCDC120 CCDC122 CCDC138 CCDC150 CCDC77 CCNA2 CCNB1 CCNB2 CDC25C CDC6 CDCA3 CDK1 CENPK CENPM CENPN CENPU CEP43 CERS5 CFAP92 CHAF1B CHEK1 CHEK2P4 CKAP2L CKS1B CKS2
CLSPN CMC2 CMSS1 CNMD COMMD4 CPOX CRIPTO CRIPTO3 CRPPA CYB5R5 CYP27C1 DBF4B DCAF13 DDIAS DEPDC1B DEPDC4 DFFA DHODH DLEU1 DLGAP5 DMC1 DNA2 DNAJC2 DPPA4 ECT2
EEF1E1 EFCAB11 EIF4E ESCO2 EXOSC7 EXOSC8 FAAP24 FAM221A FANCD2 FBXO43 FBXO48 FBXO5 FUT1 G2E3 GEMIN2 GEMIN6 GINS1 GINS2 GINS4 GJC1 GLB1L3 GMNN GTF2H2 GTSE1 H2AZ1
HAUS1 HAUS8 HCAR1 HELLS HHLA1 HJURP HMGB1 HMGB2 HMGB3 HNRNPA1L3 HSCB IGKV1OR22-1 ILF2 INO80C IZUMO2 KCNH4 KIF18A KIF20B KIF23 KIR3DX1 KNOP1 KNSTRN KPNA2 KRT17P5 L1TD1
LCTL LDHB LINC02210 LRRC57 LSM12 LSM3 LSM5 LYRM4 MAD2L1 MCM10 MELK METTL2A METTL2B MIS18A MMS22L MND1 MOGAT3 MORN3 MPLKIP MPV17L MRPL42 MRPS17P1 MSH2 MSH5 MTBP
MTF2 MTFMT NAE1 NANOG NASP NDC80 NEK2 NME6 NPFFR1 NPM1 NR6A1 NUDCD2 NUF2 NUGGC NUP35 NUP37 NUP43 NUSAP1 OIP5 OLA1P3 OPRD1 OR7D2 ORC6 P2RX5-TAX1BP3 PAICS
PARPBP PCBD2 PCLAF PDE4DIPP1 PHC1 PIF1 PIMREG PKD1L2 PLCXD1 PLK1 POLB POLQ POLR1G POLR3G POLR3K PPIL3 PPP5D1P PRDM14 PRR19 PSMA2 PSMA3 PSMA4 PTGR2 PUS1 QTRT2
RAD51 RAD51AP1 RAD51C RAN RBM22P2 RFC3 RFC4 RNASEH2A RNFT2 RPA3 RPAIN RPL39L RPL3P2 RPP30 RPS6P20 RUVBL1 SALL4 SARNP SCLY SFXN2 SGO1 SGO2 SH2D3A SINHCAF SKA1
SKA3 SLC14A2 SLC35E3 SNRPA1 SNRPD1 SNRPF SPC24 SPC25 SRSF10 SRSF7 SSB SSBP1 SUMO1 SUMO2 SUV39H2 TAF8 TCF23 TERF1 TIMCC TLCD2 TMEM116 TMEM170A TMEM266 TRIM59 TRIM73
TSLIG1 TSLIG3C TSPAN10 TUBD1 UBE2T USHBP1 USP44 VASH2 VRK1 VRTN WDHD1 WDR12 WTIP XPNPEP3 XRCC2 ZBTB3 ZBTB8A ZBTB8B ZFP42 ZGRF1 ZNF273 ZNF320 ZNF33BP1 ZNF431 ZNF506
ZNF554 ZNF556 ZNF665 ZNF674 ZNF70 ZNF713 ZNF714 ZNF716 ZNF724 ZNF726 ZNF738 ZNF766 ZNF774 ZNF785 ZNF793 ZNF8 ZNF814 ZNF826P ZNF843 ZNF850 ZNF891 ZNF90 ZSWIM7 ZWINT ZYG11A
